Organism: Homo sapiens
Source: Harmonizome dataset DISEASES Text-mining Gene-Disease Association Evidence Scores
Set type: disease
Association: gene-disease associations from automated text-mining of biomedical literature
Measurement: association by text-mining

Genes (612):
ASPM, MCPH1, CDK5RAP2, CPAP, WDR62, STIL, NBN, ARFGEF2, PTER, CEP152, PQBP1, TSEN54, ZBTB18, FOXG1, MECP2, CNTLN, PCNT, PHGDH, UBE3A, CKAP2, SLC2A1, RARS2, VRK1, CEP135, TSEN34,
LIG4, COX20, CDKL5, TRPV6, ZEB2, EFTUD2, RAB3GAP1, CASK, NDE1, VPS13B, MRE11, TSEN2, SLC9A6, ALG3, TBR1, IER3IP1, PNKP, DYM, PAFAH1B1, HNRNPU, ATR, NELFA, SLC9A7, AP4E1, SNX3,
SLC25A19, SHH, STAMBP, NSD2, RAD50, TRAPPC9, FIBIN, CEP170, MZT2B, MAPKBP1, MZT2A, APPL1, XRCC4, KIF26B, DPM3, TBX4, TUBA1A, MAGOH, DHCR7, AKT3, TUBB2B, NHEJ1, ERCC8, ATM, RAB3GAP2,
BUB1B, NIPBL, MAGOHB, TAF2, MIS12, AP4S1, ERCC6, SNRPN, DRC8, ZNF672, SPMIP3, EXOC8, MCM8, EXOSC3, POMT1, HMOX2, DPM1, AP4B1, ALG9, VPS53, ADGRG1, GTF3C3, TBC1D32, DPAGT1, DYRK1A,
FOXL2, ZNF302, ZNF599, ZNF30, ZNF181, TRAPPC8, BLOC1S2, EPC2, NCAPG2, FLNA, DDX11L8, DDX11, ZNF519, POMT2, IGFALS, HSPB9, ATRX, DPM2, VSTM2B, LINC01551, RPL10, LETM1, ZNF536, NUFIP1, NCOA2,
GOLGA6L2, SIX3, KIF5C, AP4M1, ESYT2, SEH1L, MYCN, QARS, PARP11, ZNF335, KCTD13, KAT2A, TRMT10A, NES, HEPACAM2, SEMA4G, PHF6, SERAC1, DLG3, IGSF1, CHEK1, UBE2QL1, PAX6, NR2E1, QDPR,
TCOF1, C2CD3, SUOX, CNTN4, ZRANB3, DCLRE1C, MOCS1, NRBP2, SDR16C5, MSX2, TBC1D20, RNMT, OTX2, IGF1R, ZIC2, PAH, SRD5A3, ZNF124, NSUN2, CEP76, TTI1, IKBKG, COG6, USP34, NUDT9,
IGF1, RAB9B, EOMES, CEP63, KATNAL1, CENPL, THYN1, MSMO1, ZFPM2, PDHA1, KCNJ6, CNTROB, KIF11, DOC2A, RAB33B, CRACR2A, EIF2S3, DCX, HYDIN, MTFMT, HRAS, DIPK2A, CDT1, B3GLCT, SMC1A,
LRATD1, SDK2, GABRB3, AFP, DAG1, RBBP8, CHD3, EP300, ZCCHC14, FGF19, TBX2, ZNF423, UBE2S, MFSD2A, TREX1, SNTG2, RIMS3, GFM2, ITSN1, CIBAR1, TSPAN9, OR13H1, FKRP, PAPOLG, NKX2-6,
TUBB6, CCP110, ADSL, H2AX, MDC1, DYNC2I1, KREMEN2, POMGNT1, UBE2K, CCDC50, PRKDC, TTC28, KAZALD1, SAMHD1, TF, PLK4, CREBBP, AUTS2, COG7, TCF4, SCLT1, SLC25A40, NGLY1, LRRTM2, TRNAU1AP,
PCDH18, CYB5A, RPL9, NRXN1, CDK5, GHDC, ASXL3, IQSEC2, RELN, DOCK6, TAP1, MAPK1, TUBA8, PGAP2, TUBG1, ERCC5, KIF2A, RBM8A, RAB5C, EFHC2, SLC25A22, DHX58, HSBP1, SLC16A2, PRKD1,
HCCS, SKIC3, DKC1, ZNF24, USP39, ALG8, EVX2, SULT2B1, CDC27, POP4, CEP164, CDC6, CDK16, PDLIM1, ASAP2, COG5, ZDHHC14, SSR4, ALG12, COX7B, CDK19, SMYD3, NKX2-5, PPP1R9B, PITPNB,
UBD, FOXK2, CENPE, EXOC7, CNN2, LAX1, RALGAPA1, PMM2, TESC, RAB33A, LAMA2, FH, CDKN2A, WIPF1, UPB1, LINS1, TRAPPC2, SHROOM3, SKP1, MED10, PHC1, CRBN, PCDH8, CPT1C, ZWINT,
OPHN1, CDK1, NME7, EDAR, PTF1A, UBE3B, CHAD, MEF2C, TBCD, CHD7, UPF3B, CBLN1, CHD6, BCCIP, GHRHR, SKIC2, SMC3, SLBP, DNAJC19, VIP, MED13L, BRCA1, SEZ6L2, ARID1B, PUF60,
NBAS, D2HGDH, GPHN, HFM1, KREMEN1, ARX, SNX19, CTC1, STXBP1, FBXW8, AIMP1, COX15, NCAPD3, ZNF81, MRTFB, PARP9, MTR, PSAT1, MED4, BCKDK, NIPA2, DLD, TBX1, XRCC6, SMARCC2,
EN2, RNF168, DGCR6, GATA4, CROT, AKT1, ALG1, DLX5, MAST4, PLEKHF1, TBCE, ALX1, ATP5F1E, ESCO1, DGUOK, IPO8, SEMA3A, H2AC14, SPOCK1, H2AC7, MYT1L, MNX1, H2AZ2, H2AB2, OR5K2,
MACROH2A2, ATRIP, H2AB1, WDR13, H2AJ, H2AC12, GLMN, PCDH17, F10, H2AC17, KIF4A, QPRT, KCNH4, ARNT2, ADA2, TRAPPC10, H2AC4, H2AC8, PDHB, NOP2, NUMA1, STAM, SGCE, EFNA4, CNP,
TBL1XR1, SLC2A3, H2AC11, PGAP3, CYTH1, RGS7, DUSP22, KCTD11, TNKS, MAP3K14, FOXP2, DEAF1, HSPA14, PAK3, EMX1, AGO2, VRK2, SOX11, DNM3, MACROH2A1, CHD8, ESCO2, DGCR2, PYCR1, HTR5A,
ALDH18A1, RAB18, DHCR24, COL6A2, INCENP, MAPK8IP1, UQCRFS1, TH, KIFBP, KMT2B, FTSJ1, PASK, HOXD4, TBP, GLRA2, SCRIB, ATP10A, RBFOX3, EIF3H, SCAP, TP53, YARS1, MPP3, CACNA1C, GTF2IRD1,
SDCCAG8, OPLAH, ARHGEF9, WTIP, LIAS, PAPSS2, CRKL, EIF2AK3, BMP4, FKTN, STX6, OR3A1, DLX6, GPS2, TMEM70, FGF14, GAD1, HOXA2, AVPR1A, NNT, CDC25B, SLC7A4, CDC45, HMGB3, SCN8A,
CAPRIN2, TTBK2, MOCS2, TARS2, REEP1, MRO, KNL1, AKR1D1, HCFC1, CBL, ARHGEF6, SLC2A4, FOXL1, FEZF2, DLX1, CTCF, OCA2, MC1R, FZD10, GOLPH3, VIPR2, EFNA3, MCM4, TPH1, ACSL4,
RCC1, CNTN2, SMARCE1, CHRM3, HERC2, PSPH, PRAC1, HADH, MBD5, NLGN1, LIM2, LAMA5, ERCC2, USB1, POMC, KIF14, FMN2, PCBD1, BRWD1, GPC5, TRRAP, RARS1, GABRA5, EYA4, NEUROD1,
SEM1, SEMA5A, TBX22, ATP2B2, BANF1, HES1, NCOR2, CAMK2A, MALL, LRRC38, GRM8, PFAS, FKBP2, GRIN2B, NDP, SIN3A, CNTN6, ARHGEF7, IL1RAPL1, SLC25A3, HDLBP, SREBF2, ZNF629, ZNF501, ZNF569,
ZNF763, BDNF, STAT5B, EFEMP2, SPR, ZNF44, KDM5C, P2RX2, EMX2, F5, STK39, IKBKB, CST7, CHRND, MYO9B, KIF1A, TPPP, COL5A2, MELTF, CDK8, BCL6B, DNAI1, ARSL, WNT1, GAPDH,
NGF, SCN3A, GALR1, USP18, GNPTAB, OPCML, F12, KRT81, MTHFR, OFD1, ATP1A3, DDX1

Gene set: microcephaly
OMIM mapping confirmed by DO. [SN]. (Human Disease Ontology, DOID_10907)
